# negative regulation of natural killer cell differentiation

Organism: Mus musculus
Source: Gene Ontology annotations
Aspect: biological process
Evidence codes: IEA electronic annotation; IMP mutant phenotype

Any process that stops, prevents, or reduces the frequency, rate or extent of natural killer cell differentiation.

Genes annotated directly (4):
- Pglyrp2 (peptidoglycan recognition protein 2): acts upstream of or within, IMP PMID:20709292 | involved in, IEA
- Pglyrp3 (peptidoglycan recognition protein 3): acts upstream of or within, IMP PMID:20709292 | involved in, IEA
- Pglyrp4 (peptidoglycan recognition protein 4): acts upstream of or within, IMP PMID:20709292 | involved in, IEA
- Pglyrp1 (peptidoglycan recognition protein 1): acts upstream of or within, IMP PMID:20709292 | involved in, IEA

Identifier: GO:0032824
Synonyms: down regulation of natural killer cell differentiation; down-regulation of natural killer cell differentiation; downregulation of natural killer cell differentiation; negative regulation of NK cell differentiation
Parent terms: is a negative regulation of natural killer cell activation; is a regulation of natural killer cell differentiation; is a negative regulation of lymphocyte differentiation
Regulates: negatively regulates natural killer cell differentiation
